TG(16:1(9Z)/16:1(9Z)/20:3n6)
Homo sapiens, Harmonizome dataset HMDB Metabolites of Enzymes

Link: http://www.hmdb.ca/metabolites/HMDB48599
Set type: metabolite
Association: protein-metabolite associations by manual literature curation
Measurement: association by literature curation

Genes (34):
- MGLL (monoglyceride lipase)
- LIPA (lipase A, lysosomal acid type)
- MOGAT3 (monoacylglycerol O-acyltransferase 3)
- CETP (cholesteryl ester transfer protein)
- APOE (apolipoprotein E)
- PNPLA4 (patatin like domain 4, phospholipase and triacylglycerol lipase)
- CPT1A (carnitine palmitoyltransferase 1A)
- P4HB (prolyl 4-hydroxylase subunit beta)
- APOA1 (apolipoprotein A1)
- CD36 (CD36 molecule (CD36 blood group))
- MOGAT2 (monoacylglycerol O-acyltransferase 2)
- CPT1B (carnitine palmitoyltransferase 1B)
- CES1 (carboxylesterase 1)
- CPT2 (carnitine palmitoyltransferase 2)
- APOB (apolipoprotein B)
- DGAT2 (diacylglycerol O-acyltransferase 2)
- PLB1 (phospholipase B1)
- CEL (carboxyl ester lipase)
- PNPLA3 (patatin like domain 3, 1-acylglycerol-3-phosphate O-acyltransferase)
- PNLIP (pancreatic lipase)
- LIPG (lipase G, endothelial type)
- APOA5 (apolipoprotein A5)
- LIPF (lipase F, gastric type)
- MOGAT1 (monoacylglycerol O-acyltransferase 1)
- APOA4 (apolipoprotein A4)
- LIPC (lipase C, hepatic type)
- PNLIPRP1 (pancreatic lipase related protein 1)
- SLC27A1 (solute carrier family 27 member 1)
- LIPE (lipase E, hormone sensitive type)
- LPL (lipoprotein lipase)
- APOC3 (apolipoprotein C3)
- PNLIPRP2 (pancreatic lipase related protein 2 (gene/pseudogene))
- DGAT1 (diacylglycerol O-acyltransferase 1)
- MTTP (microsomal triglyceride transfer protein)
